Organism: Homo sapiens
Source: Harmonizome dataset CTD Gene-Chemical Interactions
Set type: chemical
Association: gene-chemical associations by manual literature curation
Measurement: association by literature curation

Genes (15):
- PIK3R1 (phosphoinositide-3-kinase regulatory subunit 1)
- NOS3 (nitric oxide synthase 3)
- CASP3 (caspase 3)
- SOD2 (superoxide dismutase 2)
- NOS2 (nitric oxide synthase 2)
- SNCA (synuclein alpha)
- TNF (tumor necrosis factor)
- GSR (glutathione-disulfide reductase)
- GSK3B (glycogen synthase kinase 3 beta)
- KCNJ6 (potassium inwardly rectifying channel subfamily J member 6)
- EDN1 (endothelin 1)
- NDUFS7 (NADH:ubiquinone oxidoreductase core subunit S7)
- APP (amyloid beta precursor protein)
- NDUFB6 (NADH:ubiquinone oxidoreductase subunit B6)
- CAT (catalase)

Set: coenzyme Q10
A ubiquinone having a side chain of 10 isoprenoid units. In the naturally-occurring isomer, all isoprenyl double bonds are in the E- configuration. (Chemical Entities of Biological Interest Ontology, CHEBI_46245)
Link: http://ctdbase.org/detail.go?type=chem&acc=C024989
